Organism: Caenorhabditis elegans
Source: WormBase development annotations

Genes expressed at this stage (1):
- hlh-1 (Myoblast determination protein 1 homolog): WBPaper00001358

Life stage: 88-cell embryo Ce
145-150 min after first cleavage at 20 Centigrade. Contains 88 cells.
Identifier: WBls:0000012
Parent terms: is a occurrent; is a C. elegans life stage occurring during gastrulation; part of gastrulating embryo Ce
